# detection of chemical stimulus involved in sensory perception

Organism: Homo sapiens
Source: Harmonizome dataset GO Biological Process Annotations
Set type: biological process
Association: gene-biological process associations from curated gene annotations
Measurement: association by literature curation

The series of events in which a chemical stimulus is received and converted into a molecular signal as part of sensory perception. (Gene Ontology, GO_0050907)

Genes (408):
OR52W1 OR11G2 OR2L5 OR51A2 OR2A5 TAS2R10 OR6C68 OR13A1 OR6C76 OR4D9 OR6B1 OR9G1 OR51F2 OR6K2 OR2T6 OR4X2 OR4C11 OR2J2 OR10H2 OR5T3 OR8B4 OR8A1 OR5M10 OR5D16 TAS2R16
OR51Q1 OR51A4 OR10G4 OR13F1 OR5H1 OR1E2 OR5B2 OR52A1 OR11L1 OR4B1 OR1L8 OR51D1 OR51B2 OR11H12 OR51B6 OR8H1 OR5D14 TAS1R2 CST4 OR52D1 OR2AE1 OR4M1 OR9K2 OR4Q3 OR10G9
OR5AU1 OR2Z1 OR10X1 OR4D6 OR4C46 TAS2R43 OR2W3 OR2A2 OR4K1 OR52N4 OR13C4 OR52H1 OR4C6 OR7G3 OR2L13 OR52B4 OR9A4 OR5H6 OR8D2 OR52K1 TAS2R4 OR51L1 OR10AG1 OR8B3 OR10P1
OR4N2 OR5AK2 OR4K13 OR51T1 OR10J1 OR10A7 TAS2R31 OR9Q1 OR2T8 OR6C6 OR4A5 OR51B4 OR8G1 OR2T10 OR12D3 OR52N1 OR10A5 OR6C2 OR2G2 OR6X1 OR8K5 OR56A1 OR5K2 OR52K2 OR5T1
OR4L1 OR5T2 OR7C2 AZGP1 OR5B12 OR56A5 OR9Q2 GNAT3 OR4A15 OR4P4 TAS2R3 OR5B17 OR52E4 OR5AN1 OR2T33 OR4S2 OR1Q1 OR52E8 OR2V2 OR6M1 OR3A1 GNAT1 OR6N1 OR2L3 OR5H2
OR2T11 OR8H2 OR5AR1 OR52B2 OR7A5 OR8B8 TAS2R9 TAS2R8 RTP4 OR8U9 OR6T1 OR7G1 OR2Y1 OR2A4 OR4F6 OR52E2 OR4K15 OR6P1 OR1L1 OR10K2 TAS2R13 OR51S1 OR1L4 OR11H2 OR6V1
OR5V1 OR6K6 TAS2R30 OR6B2 OR5P2 OR7G2 OR14I1 OR6B3 OR7A17 OR3A2 OR7D2 OR8J3 TAAR5 TAS2R60 OR6C75 PIP OR9G4 OR10G3 OR5J2 OR4D10 OR5M8 OR5AC2 OR2B11 OR5D13 OR2B6
OR10W1 OR10R2 OR6C65 OR1G1 TAS2R1 OR2AK2 OR1M1 OR10J5 OR1F1 OR2T29 OR5M11 OR2B3 OR6Y1 OR5B3 OR13C2 OR2D3 OR6C4 OR6C70 OR2M5 OR4F4 OR52E6 OR5I1 OR9I1 OR5H15 OR1D2
OR4D11 TAS2R7 OR52M1 CST2 OR10T2 OR56B1 OR10AD1 OR8K3 OR52N2 CST1 OR6C3 LPO OR13J1 OR2A12 PIGR OR11H6 OR51I1 OR1E1 OR10Z1 OR10C1 OR4C16 OR2AP1 OR2V1 OR2C3 OR2M2
OR14C36 TAS2R5 OR52L1 OR4D5 OR10A2 OR1J1 OR5K3 OR8S1 OR4M2 OR10H4 OR4C3 OR5A2 OR10Q1 OR10J3 TAS2R39 OR8H3 OR2G3 OR8I2 OR10H3 OR2H2 OR4K14 CA6 TAS2R50 OR1J2 OR2T1
OR2K2 OR14A16 OR6S1 OR3A3 OR6C1 OR4N5 OR5M9 OR1K1 TAS2R38 OR4F21 OR10H1 OR51E2 OR13D1 OR5C1 OR56A4 OR1B1 OR2A14 GNAT2 OR5K4 OR5P3 OR56B4 OR5K1 OR12D2 TAS1R3 OR13C3
OR10A6 OR1I1 OR2B2 OR8U1 OR1S2 OR6F1 OR10G7 OR2L2 OR2J3 OR2W1 OR2W5 OR2H1 OR7C1 OR10A4 OR4C12 OR4K17 TAS2R46 OR2T12 OR7D4 PKD1L3 OR5F1 OR51M1 OR2T27 OR2S2 OR6Q1
OR52N5 OR8D1 OR4C15 OR1N1 OR10V1 OR5W2 OR4D1 TRPA1 OR5L2 OR1L3 OR2T34 TAS2R41 OR5AP2 OR13C8 RTP3 OR4A47 OR5M3 OR52I2 OR2T4 OR5H14 OR4K5 OR8G5 OR2A25 OR51I2 OR5B21
OR4A16 OR51V1 OR1N2 OR2M7 OR13C5 OR4K2 OR1J4 OR4D2 OR2AT4 OR10H5 OR11H4 OR2T35 OR2M3 OR4C13 OR10G8 OR51G1 OR8J1 OR51G2 OR8K1 OR11A1 OR52R1 OR2C1 OR10A3 OR52I1 OR2AG2
OR7A10 OR10K1 PKD2L1 TAS2R14 OR4F17 OR2F1 OR1L6 OR51A7 OR2T3 TAS1R1 OR2M4 OR52J3 TAS2R40 OR2F2 FFAR4 OR2G6 OR2T5 OR2AG1 OR13C9 OR5AS1 OR11H1 OR2T2 OR1A2 TAS2R19 OR8D4
OR4F15 OR52A5 OR2L8 OR8B12 OR8B2 OR51E1 OR2D2 OR56A3 OR10S1 OR4X1 OR1D5 OR6A2 OR7E24 OR5D18 OR52B6 OR5A1 OR1S1 OR4F5 OR5L1 OR4S1 OR6N2 OR6C74 OR8U3 OR1C1 OR6K3
OR9A2 OR5M1 ASIC3 OR51B5 OR13G1 OR1A1 OR13H1 OR14J1

Link: http://amigo.geneontology.org/amigo/term/GO:0050907
